Compounds and their targets, Probes & Drugs
Organism: Homo sapiens

PD231431: RXFP1 (biochemical pActivity 4.4)
PD232202: RXFP1 (biochemical pActivity 4.4)
PD232001: RXFP1 (biochemical pActivity 4.4); FTL (biochemical pActivity 5.65)
PD232731: RXFP1 (biochemical pActivity 4.4); IMPA1 (biochemical pActivity 6.5)
PD232661: RXFP1 (biochemical pActivity 4.4); MAPT (biochemical pActivity 4.6)
PD227843: RXFP1 (biochemical pActivity 4.4); MAPT (biochemical pActivity 5.45); HTR6 (cellular pActivity 6.75)
PD229887: RXFP1 (biochemical pActivity 4.4); MAPT (biochemical pActivity 5.45); TP53 (biochemical pActivity 4.9)
PD226275: RXFP1 (biochemical pActivity 4.4); MAPT (biochemical pActivity 5.8)
PD233965: RXFP1 (biochemical pActivity 4.4); RORC (biochemical pActivity 5.28)
PD229705: RXFP1 (biochemical pActivity 4.4); SMN1 (biochemical pActivity 7.95)
PD233735: RXFP1 (biochemical pActivity 4.4); THRB (biochemical pActivity 6.35); LMNA (biochemical pActivity 6.45)
PD228009: RXFP1 (biochemical pActivity 4.4); TP53 (biochemical pActivity 4.8)
PD227503: RXFP1 (biochemical pActivity 4.45)
PD227653: RXFP1 (biochemical pActivity 4.45)
PD229077: RXFP1 (biochemical pActivity 4.45)
PD231127: RXFP1 (biochemical pActivity 4.45)
PD231415: RXFP1 (biochemical pActivity 4.45)
PD231196: RXFP1 (biochemical pActivity 4.45); IMPA1 (biochemical pActivity 4.55)
PD228013: RXFP1 (biochemical pActivity 4.45); LMNA (biochemical pActivity 7.75)
PD231830: RXFP1 (biochemical pActivity 4.45); MAPT (biochemical pActivity 5.05)
PD232962: RXFP1 (biochemical pActivity 4.45); MAPT (biochemical pActivity 6.75)
PD233171: RXFP1 (biochemical pActivity 4.45); TP53 (biochemical pActivity 8.3)
PD120799: RXFP1 (biochemical pActivity 4.45); UBE2N (biochemical pActivity 5.27); RORC (biochemical pActivity 4.55)
WAY-297438: RXFP1 (biochemical pActivity 4.5)
WAY-344200: RXFP1 (biochemical pActivity 4.5)
PD226675: RXFP1 (biochemical pActivity 4.5)
PD228505: RXFP1 (biochemical pActivity 4.5)
PD233422: RXFP1 (biochemical pActivity 4.5)
PD233792: RXFP1 (biochemical pActivity 4.5)
PD230520: RXFP1 (biochemical pActivity 4.5); AMPC (biochemical pActivity 5.35)
PD228789: RXFP1 (biochemical pActivity 4.5); FTL (biochemical pActivity 6.05); MAPT (biochemical pActivity 4.65)
PD229834: RXFP1 (biochemical pActivity 4.5); LMNA (biochemical pActivity 4.8)
PD233327: RXFP1 (biochemical pActivity 4.5); MAPT (biochemical pActivity 5.43); SMN1 (biochemical pActivity 4.7)
PD229907: RXFP1 (biochemical pActivity 4.5); MAPT (biochemical pActivity 5.8)
PD226055: RXFP1 (biochemical pActivity 4.55)
PD228283: RXFP1 (biochemical pActivity 4.55)
PD229090: RXFP1 (biochemical pActivity 4.55)
PD232982: RXFP1 (biochemical pActivity 4.55)
PD226009: RXFP1 (biochemical pActivity 4.55); CA9 (biochemical pActivity 8.23); CA12 (biochemical pActivity 8.92)
PD241463: RXFP1 (biochemical pActivity 4.55); CHRM4 (cellular pActivity 6.24)
